Organism: Drosophila melanogaster
Source: FlyBase phenotype annotations (phenotypic class, or the anatomical structure affected)

Genes whose perturbation gives this phenotype (4):
- htl (heartless): htl<AB42> (embryonic stage, somatic clone) PMID:25033182; htl<AB42> (embryonic stage) PMID:25033182
- Sdc (Syndecan): Sdc<2639> (embryonic stage) PMID:25033182
- stumps (stumps): stumps<09904b> (embryonic stage, somatic clone) PMID:25033182
- ths (thisbe): ths<759> (embryonic stage) PMID:25033182

Phenotype: glial cell projection
